# Mesoderm, Pharynx

Organism: Mus musculus
Source: CellMarker 2.0
Tissue: Pharynx
Condition: normal

Marker genes (2):
- Prrx1 (paired related homeobox 1): experiment (PMID 32855417)
- Tbx1 (T-box 1): experiment (PMID 32855417)

Cell Ontology: CL:0000222
Papers: Single cell transcriptomics identifies a signaling network coordinating endoderm and mesoderm diversification during foregut organogenesis. Nature communications 2020 (PMID 32855417)
